GO term: endodermal cell fate commitment
Species: Sus scrofa
Database: Gene Ontology annotations
Description: The cell differentiation process that results in commitment of a cell to become part of the endoderm.
Identifier: GO:0001711
Synonyms: endoderm cell fate commitment
Parent terms: is a cell fate commitment involved in formation of primary germ layer; part of endodermal cell differentiation
Child terms with annotated genes: endodermal cell fate specification (2)
Aspect: biological process
Evidence codes: IEA electronic annotation

Genes annotated directly (2):
- LEO1 (LEO1 homolog, Paf1/RNA polymerase II complex component): involved in, IEA
- CTR9 (CTR9 homolog, Paf1/RNA polymerase II complex component): involved in, IEA

Further genes annotated to more specific terms (2):
- EOMES (eomesodermin)
- SOX17 (SRY-box transcription factor 17)
